Disease: premenstrual tension
Species: Xenopus tropicalis
Database: Alliance of Genome Resources disease annotations
Description: A combination of distressing physical, psychologic, or behavioral changes that occur during the luteal phase of the menstrual cycle. Symptoms of PMS are diverse (such as pain, water-retention, anxiety, cravings, and depression) and they diminish markedly 2 or 3 days after the initiation of menses.
Identifier: DOID:727
Synonyms: Premenstrual Syndrome; Premenstrual Tensions
Parent terms: is a female reproductive system disease; is a Menstruation Disturbances
Evidence codes: IEA electronic annotation

Associated genes (1):
- tph2 (tryptophan hydroxylase 2): marker via orthology, IEA based on Tph2 (Rno)
